Transcription factor: TFAP2E (transcription factor AP-2 epsilon)
Species: Homo sapiens
Database: ChEA3 tissue library, circulatory
Content: genes co-expressed with the factor in samples of this tissue

Co-expressed genes (300):
AIFM2, CYP27B1, C19orf73, C16orf46, HSBP1L1, EBI3, RELB, ZNF408, ALKBH2, PIERCE1, TRMT61A, APC2, SLC39A4, GUCA1B, AK8, MTG2, CTAGE8, RSPH4A, CFAP53, SNX8, TFE3, CTAGE4, PDRG1, CYBA, ZNF335,
ZFAND2B, FBXO41, PRKRIP1, ICAM1, CCDC9, NFKB2, TRIP10, C1QTNF12, SMOX, SGF29, DDN, ARHGAP39, RASSF1, SLC3A2, SMKR1, ZNF622, S100A3, DHDH, DCAF4, PRSS16, FAM209A, EMC6, LAGE3, TNFAIP2, CBX4,
NUAK2, DHRS7B, NSUN5, GALR2, HES6, ZNF777, KPTN, LPAR2, WDR45, DPH1, DBNDD2, TENT5B, EMC9, SLC66A1, AATF, CFAP410, CNPPD1, NENF, BCL7B, ZSCAN12P1, ARTN, RP5-1187M17.10, FRS3, INHBC, TRIM11,
MUSTN1, ZSCAN21, C19orf25, PERM1, ADRM1, DNTTIP1, GALNS, RNF114, ENTR1, GPATCH3, ZNF593, AOC2, STAC3, NFKBIB, CDKN2A, TMEM222, COL11A2, DDX27, OGFR, PRICKLE3, FBXO17, LAMB3, MANBAL, HMSD, KIRREL2,
RRP9, MECR, CELSR3, LRRC23, GPN2, CHD5, FAM86C1P, RHPN2, ARHGEF5, SLC39A3, PEMT, MT1P3, UPK2, DDIT3, DNAAF3, YDJC, SDC4, ZNF296, TRIM36, PPAN-P2RY11, BEST4, HINT2, CCDC74B, CYREN, PMM1,
SIRT7, WASH7P, NPFF, SYNGR3, RP11-571M6.15, REM2, RNF126, NOC4L, CHRM4, MRPS24, SHBG, SH2D5, BMP8A, RHBDD2, TIGD3, CCNO, DOHH, SLC35H1, NBEAP3, TMEM11, PRR22, PDCD6, RP11-2C24.5, MLF2, PFN1,
CHCHD6, AC068134.10, ASIC3, PPIF, CCDC137, CCDC73, IRF5, ATF4, RBCK1, HSD17B10, FDX2, CACNB1, IL17C, ADPRS, NCKIPSD, UPK1A, R3HDM4, ENDOU, PIP5KL1, PISD, SLC52A2, YRDC, RHBDD3, INAFM1, UBE2J2,
ATP5PBP5, NOP2, RBAK-RBAKDN, PLEKHM2, FAAP20, TMEM147, SLC26A10P, CLUH, RP11-392E22.9, TBC1D10A, MT1M, RPL8, RRP1, PIGT, LY6E, AXIN1, PPFIA3, DLX2, DNPEP, HPX, TBC1D25, NLGN3, TAL2, DNAJB2, CDK20,
TMEM54, WDR45B, SSH3, RPS19BP1, F12, MAPK8IP1, AIMP2, CLTRN, IL36G, ZNF837, SPDEF, TBC1D2, CNIH2, KCTD13, OTUD5, ASIP, CTNNBL1, TSSK3, CNFN, DND1, AGTRAP, MATN4, FAM86B1, FAM90A25P, PIP4K2C,
RP11-250H24.2, NME2, HSPBP1, BP-2171C21.4, HSPA1L, PUS1, CCDC74A, CPNE7, PPP1R16A, NR1D1, SPSB2, ITPA, BAIAP2L1, KCNH3, REEP6, AMIGO3, SERPINE3, NOC2L, NMB, MRPL4, ZNF707, PLAC8L1, RSPH1, DRC10, RGS20,
BSG, METTL1, DEDD2, NEURL3, SPEF1, SPATA2L, C10orf55, RCE1, SURF6, LRRC46, CDK5R2, TTC23L, TICAM1, MRGBP, HCN2, RIPK4, APLP1, RP4-740C4.5, SH2B2, TMUB1, TIMM17B, PDF, KLF16, GLTPD2, BRSK2,
PAQR6, FAHD2CP, MFSD12, PHC2, DEF8, WWC1, CLASRP, ROPN1L, SLC7A5, ATG101, ITPKA, MYG1, TTC9B, KRT17, UNC93B1, FBXO4, EPS8L2, RHOF, GNG3, RIMS3, STK11IP, ACOT2, C1orf122, GET4, CCDC22
